microRNA set: linoleate 13S-lipoxygenase activity (GO:0016165)
Species: Homo sapiens
Database: miEAA, GO Annotations indirect mature

microRNAs (29):
hsa-miR-1827, hsa-miR-940, hsa-miR-6766-5p, hsa-miR-6745, hsa-miR-4722-5p, hsa-miR-219b-3p, hsa-miR-363-5p, hsa-miR-6776-5p, hsa-miR-4432, hsa-miR-1293, hsa-miR-6849-3p, hsa-miR-6501-3p, hsa-miR-4696, hsa-miR-185-5p, hsa-miR-6742-3p, hsa-miR-6512-3p, hsa-miR-195-5p, hsa-miR-4768-3p, hsa-miR-665, hsa-miR-6840-3p, hsa-miR-139-3p, hsa-miR-6808-5p, hsa-miR-203a-3p, hsa-miR-6720-5p, hsa-miR-4483,
hsa-miR-6756-5p, hsa-miR-302f, hsa-miR-6893-5p, hsa-miR-451b
